cytosolic proteasome complex (GO:0031597)
Caenorhabditis elegans, WormEnrichr library GO Cellular Component AutoRIF

Set type: genes linked to the term through PubMed papers that mention both

Genes (12):
cdc-48.1 cdc-48.2 chn-1 hmgs-1 hsf-1 jamp-1 lig-4 tiar-2 ubc-18 ubc-20 ubc-22 ulp-4
